Gene list: BARX2
Species: Homo sapiens
Database: Harmonizome dataset Pathway Commons Protein-Protein Interactions
Description: BARX homeobox 2. This gene encodes a member of the homeobox transcription factor family. A highly related protein in mouse has been shown to influence cellular processes that control cell adhesion and remodeling of the actin cytoskeleton in myoblast fusion and chondrogenesis. The encoded protein may also play a role in cancer progression. [provided by RefSeq, Jul 2008] (NCBI Entrez Gene Database, 8538)
Link: http://www.ncbi.nlm.nih.gov/gene/8538
Set type: interacting protein
Association: protein-protein associations from low-throughput or high-throughput protein-protein interaction data
Measurement: association by data aggregation

Genes (2):
- UBC (ubiquitin C)
- SRF (serum response factor)
